GO term: box H/ACA snoRNP complex
Species: Canis lupus familiaris
Database: Gene Ontology annotations
Description: A box H/ACA small nucleolar ribonucleoprotein complex located in the nucleolus that catalyzes pseudouridylation of ribosomal RNA residues. The complex is composed of four different core proteins that assemble onto a H/ACA guide RNA scaffold that identifies specific uridines in rRNA for modification during ribosome synthesis.
Identifier: GO:0031429
Synonyms: box H/ACA small nucleolar ribonucleoprotein complex; box H/ACA snoRNP pseudouridylase complex
Parent terms: is a box H/ACA RNP complex; is a nuclear protein-containing complex; is a catalytic complex; part of nucleolus
Aspect: cellular component
Evidence codes: IBA biological aspect of ancestor; IEA electronic annotation

Genes annotated directly (3):
- DKC1 (dyskerin pseudouridine synthase 1): part of, IBA; IEA
- NHP2 (NHP2 ribonucleoprotein): part of, IBA; IEA
- NOP10 (NOP10 ribonucleoprotein): part of, IBA; IEA
